TBP (part 4 of 4)
Homo sapiens, Harmonizome dataset ENCODE Transcription Factor Targets

TATA box binding protein. Initiation of transcription by RNA polymerase II requires the activities of more than 70 polypeptides. The protein that coordinates these activities is transcription factor IID (TFIID), which binds to the core promoter to position the polymerase properly, serves as the scaffold for assembly of the remainder of the transcription complex, and acts as a channel for regulatory signals. TFIID is composed of the TATA-binding protein (TBP) and a group of evolutionarily conserved proteins known as TBP-associated factors or TAFs. TAFs may participate in basal transcription, serve as coactivators, function in promoter recognition or modify general transcription factors (GTFs) to facilitate complex assembly and transcription initiation. This gene encodes TBP, the TATA-binding protein. A distinctive feature of TBP is a long string of glutamines in the N-terminus. This region of the protein modulates the DNA binding activity of the C terminus, and modulation of DNA binding affects the rate of transcription complex formation and initiation of transcription. The number of CAG repeats encoding the polyglutamine tract is usually 32-39, and expansion of the number of repeats increases the length of the polyglutamine string and is associated with spinocerebellar ataxia 17, a neurodegenerative disorder classified as a polyglutamine disease. Two transcript variants encoding different isoforms have been found for this gene. [provided by RefSeq, Feb 2010] (NCBI Entrez Gene Database, 6908)

Link: http://www.ncbi.nlm.nih.gov/gene/6908
Set type: transcription factor
Association: target gene-transcription factor associations by binding of transcription factor near transcription start site of gene
Measurement: transcription factor DNA-binding by ChIP-seq

Genes, continued:
MYO9A FLJ36777 CORO2B APOBR ITGA11 GPBP1L1 GOLGA2 CHD3 AMOTL1 EIF3I HSPBAP1 FBXO39 PPFIA2 ETFRF1 DRD5 CDK16 BAD OLFML2B COL22A1 EXOSC9 GAPVD1 NLN PRR16 LPAR3 KRT10
NEK8 NUP155 CCDC122 CCDC120 NOP53 NUMA1 PCBP3 CSF1 NOL7 MAST4 ECI2 NMI ASB9P1 MIR1284 CCDC9B GOLT1B NOC4L CLUHP3 PLCG2 ADPRS KNSTRN ANXA6 PRR14L CD99L2 GIPR
HACD3 COL13A1 PFKM MED10 PHF2 DKK3 CHAF1A KRT80 POP7 PIEZO1 MIR1258 MTHFD1 LYRM2 C4BPB CYP4F3 KCTD13 CD276 LOC646813 ADNP TLCD3B CEP44 DOK2 PLA2G2A OAZ3 EDF1
ALG13 PRAMEF8 MIMS2 H2BC4 MCMDC2 CFDP1 ADRA2A IRF8 NHSL1 MTMR8 P4HA2 PLD1 KLHL38 GDI1 FAHD1 HIVEP3 KCNK12 ISCU NME3 PDE4B PPP2R1B LRRC75B HACD4 NRG4 LAG3
H1-3 NNAT INSM1 CTNS HOXB8 ARMCX3 MTHFSD DBX2 PNPLA5 OGDHL FES HMOX2 ASB8 MED25 EIF2S1 HOXB9 PRDM8 CHMP1B MAGI2 GKAP1 HSD17B8 PPP2R2A BRIP1 H4C2 H2BC18
MFSD1 FYB2 PLEK2 BIRC3 DHX37 HNRNPR FABP6 LRG1 ABCA17P MIMT1 MRPL51 NRARP MIR2276 CD48 ARF5 AAK1 NFASC ATAD2 HAX1 NGDN KCNK15 MID2 GSDMC ERFE NCOR2
LSM7 ITPRIPL1 ATP1B3 ITGB8 APOC4-APOC2 CDH18 ALDH2 PMS1 DNAAF4 EPN1 NBPF15 H2BC7 ANKRD33B KHDRBS1 DEDD2 MPP2 GUCD1 BBS4 DNAH14 C2CD3 KLHL8 ANKRD31 ATP5MJ EMC8 NEDD1
NTN5 ASB16-AS1 CYP3A5 CENPU ACOX2 NUP133 PRKAR2B ADAT3 KMT2C CNR1 CWC27 ELL2 LOC100288974 KCTD5 DNAJC22 LRPAP1 MAB21L4 MED9 GRAMD2A PCDHB5 LILRB4 HMGA2 LINC00273 ASTE1 DCLRE1A
TMEM273 C1orf216 F3 MRPL35 BMP6 IRF4 ABCA15P IQCC CMTM8 LOC283332 NSD1 IL11RA LOC442497 LPAR1 NET1 KHDC1 ARIH1 ATG101 MCM3AP FAM185A LDHC SACK1A HNRNPAB MYO5A FKBP8
CPAP GCC1 GPR55 MDM2 DIPK1B EMP2 NDUFB4 DGCR8 EIF3C PARP15 ACAD8 ARHGDIA CDCA3 EFNA4 HMGN3 FAM76A CCDC6 DLG3 FUBP1 CPLANE1 HMSD GPR50 MTURN MAN1A2 GATM
CLSTN2 CKMT2 MIR365A MMP17 MIR1205 GPR37 CCNA2 NEU4 ME2 HERPUD1 ACBD7 ICAM5 GRAMD4 MFNG CHST4 GLP1R CDC42EP4 ILK GIMAP2 PRDM2 COX4I1 GAREM2 LMNTD2 NDUFS4 GZMM
PCTP MAD2L1 CWC15 CCDC117 MIR3529 MESD ADAM23 EPRS1 EEPD1 DESI1 CCDC178 BIK DCP2 CLINT1 NPAS3 LOC100132356 GPR78 ARHGAP6 COPG1 CCDC38 MARCHF5 MIR4651 EHMT1 GREM2 APOC1P1
COL25A1 NUDT3 ASTN2 MAPK4 HEATR1 CHAT NETO1 HMGB1 TRIR PIWIL4 EIF3L LIMA1 PNRC2 PRKCZ MIR4258 KLHL6 GATAD1 BDH1 DUSP7 CD82 NPHP3 JAM3 CYSLTR1 LRRN1 ATXN7L1
EGFLAM CYP11A1 PCNP DSP DDX27 LUC7L2 PRLHR C16orf46 CDKN1C AMOTL2 DRC3 JPT2 EPG5 H4C11 BRCA1 SAMTOR FNIP2 ALOXE3 PARK7 LENG8 NT5M IL12RB1 CTBP1-DT PLPP5 CACNA1H
CD109 HSDL1 MRPL42 PLSCR3 IPPK APOC3 PRDM5 POF1B MIR1257 LHX5 MROH8 ITPKC BTN3A2 IL6 DSCAML1 NDUFAB1 LINC00229 NTF3 CHIC2 DUSP2 CYTH3 C14orf132 DLX3 COIL BHLHE23
SNHG32 FBXO2 IL32 LINC00173 PLPP6 MLLT10 NPHP1 JPX CAD ABCD3 MIR4708 NAP1L4 CFAP100 ORAI2 C3orf80 FEZF1 NFYA NANS CUL4A PIK3R1 AP3M2 PPA1 HIPK1 ASPHD1 OTOP2
ATIC CEBPA FGR IL3RA C5orf24 MIR4736 A4GALT CCDC121 IL20RB CTF1 CCDC124 PGM1 HOXB4 ALYREF DRC4 GRTP1 GPR62 PHRF1 GJB7 GOLGA3 CBLN3 AVEN CARD11 GLB1L2 CISD1
LOC100507634 KLHDC3 DCAF15 PKDCC DTD2 BPI BLMH PPBPP2 ADRB1 DBIL5P FAM107B CALHM1 PARD6A GUCY2D CCDC91 GLDC IGSF1 EFCAB11 CCT3 NUPR1 DIO1 HIP1 FABP5 ART4 ATP8B2
OLIG3 FHOD1 PRCD PFKL GMDS LNPK ATP5MG MAPK15 CUL3 CERS4 FOXP1 PRR12 DCAF10 MAFF HELLS ADAMTS12 CSRP2 HSPA13 EIF3D MTMR11 ODAD2 MANEAL COPA PANX2 CTTNBP2
PARP9 RTRAF PFN1 MYD88 CSK FAS HYMAI CFAP68 CTR9 NOL12 HOXB7 FAM53C MCUB METTL6 MYH14 BTBD7 BTAF1 FRMD6-AS1 NEU1 ATP12A CKAP2L ALDH18A1 ACP7 GBP1 WASHC3
PDE3B HDAC6 PPP1R9A LIMD1 PDXP C11ORF48 OR52A5 F2R NOP58 HTRA4 DNAH11 GPNMB LOC100192426 CCL20 BRPF1 BMPR1A LRRC3B FKBP14 ADAR HRAS ERBIN PRICKLE4 HNRNPF CLYBL PNMA1
GPN2 DNAH10 EXOC3 FGF8 MCAM DENND5A ADCYAP1R1 FAP CD53 EZR COX6A1 LURAP1 COA3 CAMK1 CLSTN1 APOBEC1 DYNLRB2 RIPOR1 LINGO1 MIR155HG FOXRED2 GDPD5 COX5B KCNS1 CDKN2C
MCAT PCM1 PLEKHH2 DHRS12 ITGB2 HACL1 EEF1D LSM1 APTX C18orf54 MITF MYO6 CGN NPRL3 CADM1 MLLT10P1 GPHA2 CHRNA9 GTPBP10 AMZ2P1 ELP3 KCTD20 PCSK1N DRC10 HINT1
EGFL7 FAM133A APOC2 LRRC57 AMACR LOXL1 DDHD1 HOXC4 KCNK17 ARMCX2 PFDN6 FKBP1B PDZD11 GMPPB LCN2 MBLAC2 MIR4740 CTNND2 LAMA4 CYP4X1 H2AC12 MEIS3P1 BARD1 CCDC167 PPP1R3F
NPBWR2 C3 CIDEC APOBEC3C PCCA BLVRB GGCT AGRN ACTA1 ACTR5 ACBD5 IGFBP1 MRPL46 ABCA6 ELANE KLC1 LRRC61 MGAT4B NR6A1 AUH RMC1 MIR4462 FGD2 LRRN4 HYCC2
NDUFA3 CCDC61 AAMP BCR NAF1 BICRA ALKBH7 CYBRD1 OSER1 BST2 JMJD7-PLA2G4B HNRNPH3 DDX54 KLF11 NHSL3 IRX2-DT ADPGK CACNA1F MICAL3 GPR65 ACBD6 CD86 DGKD CDCA7L AP2M1
ANKRD45 CLUL1 NKAIN3 ATCAY GOLPH3 C22orf46P MED23 FAH BMP3 PKN2 METTL15 MRPL15 ACP3 PRPF18 CUEDC1 ANKRD13A ARMC6 LRMDA MS4A2 ELOVL5 NABP1 LOC653160 PHYH COL27A1 HMG20A
MIR4523 POLH LAMC3 LHX2 ATP2A1 IL4 DLAT EIF6 FBXL15 DENND1C CGRRF1 NEDD4L GATD3 MED4 APLN GABRE PLPBP MIR3648-1 MRPS17 NTAN1 EXT2 ALDH8A1 MPV17L MSH5 POLDIP3
HARS1 MGMT KLHL28 PAG1 ID1 CCHCR1 NDUFS7 ATP5PD IGSF9B LOC257396 MSL3 ICA1 FUBP3 IRF2 MASP1 HS3ST2 FYB1 CASP3 SPRING1 OSBP PLCXD1 FAM114A1 FAIM FRA10AC1 PLA2G15
CDK4 CFAP298 ASPHD2 EFNB3 CDC42BPA KRTAP6-1 KCNC2 HSPA9 GPT2 MANF FAM168A FAM204A BRINP2 APPL2 ALDH3A2 MRPL57 DCBLD2 MIR100HG IFFO1 NCK2 CASC3 PPAT GBP1P1 NGEF HARBI1
C19orf33 JPH1 CEACAM1 NFE2L1 PDK1 KANSL2 CIC CLIC3 DOCK8-AS1 FXR1 CASK CCDC102B GRID2 FAM13C ALX3 GALNT13 MPP1 ELAVL3 KRT19 HR CUTA ABCC6 GPR68 MT1A NDOR1
ABCB7 PDCD7 PEX14 C8G COX14 KCNJ6 ADGRL4 GNAI1 PIK3IP1 C1orf94 GRIK4 FAM3A MYB DPF1 OGFOD2 FGD4 PDHB EPHX4 AK2 LOC100499489 OLR1 CCNG1 MGST1 FREM2 PECR
NOTCH3 NMRK2 CDH2 KCNH6 CPXM2 P4HB NAPA KIFBP MIR4493 CATSPER2 MAP2K4 NINJ1 NBPF3 POLR2B ASB17 DHX36 KCTD8 MIR632 C2orf81 PLS1 GPR15 ANKRD40 PPP1R1B ACTR3B CCSER1
COG1 MTFMT ENPP2 HNF1A C2CD2 METTL21A FANCE GNL2 IFT20 EVA1C LINC02389 ASCL2 LRRC45 POLE3 MIR106A GLO1 C1QTNF4 DRG2 ANKRD26 NDUFA1 DDX5 ASNSD1 AGO4 FOXQ1 LAMA1
CHPF2 CHST12 GGA3 MKNK1 ANKRD1 PCDHGB6 NUBPL ARL5B LRATD1 DBI AFAP1-AS1 CCNK CCNYL1 ADGRG3 ITPRIPL2 GAB2 BRD8 DNAJA1 ABHD10 CELSR1 MIR345 PILRA MOB1A ANKRD2 MIR4659B
DLX1 GEMIN6 PREP NOS1 MIR1915 NDE1 LLPH KIF13A CTSH DKK1 DHX33 MTRFR ADAM8 ALDOA ARSJ HYKK DOCK6 NANP CZIB LY6H AIPL1 IL10 DGCR6L POFUT3 CPLX2
NAA20 L1TD1 GRK2 CLCN4 AGO1 CS GHITM LEPR CDIP1 PDS5A ADGRE5 PCNX3 DUSP18 HSPB2 MMP23B LINC02897 FAM171A2 CYP8B1 ANKS4B MAGOHB CHST13 KIT FYTTD1 POLB NOL3
MED28 IL1RAP EDA2R PREB MYL6 PLAGL1 HOXC5 GPRASP1 CSNK1G2 GSTO1 ACE KIFAP3 GAL3ST4 TEDC1 IMP4 DCAF12L2 GFPT2 AIF1 EPB41L4A-AS1 LOC644656 CALR3 EXTL1 BTBD18 DUSP28 ANXA4
ANKLE2 HADHB PLA2G4C H2AX MAVS HLCS DDX60 NAIF1 COPE OR1L8 PRDM6 CERS5 ACADSB ILDR1 MIR4785 PLEKHA8 LRRC28 L2HGDH PRADC1 CECR7 ABCB8 ADAP2 AKT1S1 IRX5 ARHGEF28
LOC286359 PLK4 CRABP1 TMEM132E-DT LOC100507557 CALB2 AKNA GKN2 FASTKD3 BTC ACSL4 LOC100131347 NXF1 PLET1 ENDOU SGF29 CASC15 HOXC9 CPNE7 NOL8 GJA4 HNRNPUL2 PAOX ABCA1 KIRREL1
FOXA2 GRM2 GLB1L C3orf62 LINC00485 CDC7 ADAM9 GRIN2A GPR18 PAN2 DPH3 NOL4L ASH2L OVOL1 BICD1 MAP1A MMP19 C1QTNF6 MIR3610 CILK1 BOK-AS1 LMX1A LYRM9 KLK8 CUX1
DIPK2A MIR3913-2 ACADM COPZ2 KIAA1671 POLE2 ATP10D NDUFS6 PCDHAC1 MRFAP1 PHKG2 GTPBP2 GEMIN7 MAP3K9 KIF2C METAP1 FZD6 PLD4 CDH1 LAMC1 CFTR PROSER1 LOC400548 LRP8 IGFBPL1
LRRTM3 ELMOD2 DDX56 ANKRD65 NFKB1 IREB2 KLHDC4 PLEKHB2 DSN1 HK2 KAT6A CUTC KRT8 EPN2 EXOC4 MIR3936HG LIG1 BHLHE40 C8orf82 BCL2L14 KCTD21 ABHD13 MIPEP LOC493754 SLIRP-OT1
PRDM10 LOC100507377 LIME1 JAG1 GAB3 CLTB MIR1539 NFE2L3 PASD1 GPR174 CHGA PEX10 ATP6V1E1 MIR423 MCOLN1 C4orf36 MTRES1 L3MBTL2 MPND FIG4 MAPK11 FAM227A MFHAS1 C1orf53 ATF5
NPHP4 C5AR1 DYNLL1 FAM163B PCDHB15 MRPL53 AHI1 ARL3 NKD1 IL10RA MIR132 ACKR3 DHRS4 FAM149A KLHL11 AIRIM ATOH7 NPY1R KYAT3 DHRSX PLCL2 MIR302A MIR4698 MAGEL2 BAGE5
FBLN1 BCKDHB MTSS2 FLJ37201 GFM2 OARD1 GEMIN8P4 FRMD6 ADAM3A ATP6V1B2 CDKN2B-AS1 CTDP1 NUP85 AP3D1 HSPA2 BDP1 EXOSC3 BRSK2 H4C1 JAML IL2 ADRB2 PHTF2 BASP1-AS1 DKK2
MIR182 GSTT4 LMNA MAN2A2 EPB41L2 GRIA4 FCHSD1 DLG5 SLC49A4 PHIP PAX7 CLDN23 NRGN AIMP1 GAPDHS MTA1 EMID1 IL6R PHYKPL NSMAF LPCAT4 CCDC7 GBP3 DPP7 NDUFAF3
NIT2 EPSTI1 CLPSL2 CRTAC1 PPFIBP1 CDNF CCDC83 LOC283710 GPR37L1 GGA2 HPDL CEP135 DCAF16 EDN2 CCDC88A MIR4470 AMD1 ELOVL1 GPHRA ACD ETAA1 FAM167B GGTA1P P2RY6 IFITM2
NALF2 CDC20B GPR20 PAN3-AS1 ACTL8 SACK1H MAPKAPK3 NAALAD2 BBS5 LARS1 KIAA1549 LOC646471 GET4 PM20D1 CLEC16A CFAP57 POLR2I DMXL2 CLDN16 EPS8 BACH2 COX7A2 LOC100128398 ARHGAP26 POU4F2
ANO9 BOD1L1 POPDC3 MAK16 MTIF2 AP1G1 CMTM3 CA1 CTTNBP2NL ABRA PIM1 MIRLET7I FANCI AKAP8L DNAJB13 DOCK10 MINDY3 CRACDL LINC03042 ARFGAP3 CCND2 EXOC6B CTSO FAM171B CLCN3
NANOS3 LOC145783 KLF9 EML5 INPPL1 ATAT1 MTOR CYRIA IAH1 MRPL44 FAM89B DOCK5 MTNAP1 ANK2 TEX56P ITIH5 MAGED2 DYRK1B ATRNL1 APEX1 PLAA FNDC5 MT1X ADAMTS9-AS2 LOC644961
LINC00115 AP2S1 OAS3 NCAPH2 NPC1 GHSR ANAPC15 MMS22L MED14 GRB14 NFIC C1orf56 PAGR1 CALB1 KRTCAP2 CALHM5 ICAM1 PMS2P4 MAP4K1 L3MBTL1 MBOAT1 KNOP1 FLNC LRFN5 AASS
KYAT1 NNT FBXO38 GRIN3A PPIC HSH2D NIM1K LOC100130451 ADAMTSL5 BRD3OS CTSL3P GXYLT1 IWS1 DMC1 EEF2K HINT2 CACNA2D3 GLIS3 MIR367 BAIAP2L1 H3C12 GPATCH8 MISO1 PDLIM7 NCKAP1
CNOT4 C10orf90 LIN37 BBS2 CYP46A1 CXCL3 CERT1 ANP32E EIF3B GFAP PLA2G12A CDKN2B FBXO7 NUDT5 EIF3E FASTK LPAR2 NR2F1 DIRAS3 F2 LRRC36 KCNJ4 MAP1S FRS3 EVPL
LCLAT1 DCUN1D4 PHB1 NFKBIL1 DPY30 MIR330 CTNNA3 CD58 ATP9B HCN4 DGCR6 CTAGE7P P3H1 KLHL20 NUP107 DBR1 MRPL13 DOK5 CASR CHID1 MIR215 RUMY1 KLF10 ITSN1 ATG4A
DENND1A HECTD4 ARL14EP HEATR3 PIBF1 LOC100128682 LRP11 ANKEF1 ATP6V1A PHOSPHO2-KLHL23 GABRB3 GBGT1 CDC42BPG ELF3 AP4M1 POGLUT1 BICC1 OPTN NOP16 NEUROG2 MZT2B MTDH CNKSR3 EPN3 CYB5A
BSDC1 CCNT1 BMERB1 GNL1 ARHGAP21 TMEM266 OSBPL5 IPMK BTG2 ARL15 MAT1A NKX6-1 PRKAR1A PDE12 HDAC1 CLCN5 FCGR2A KDM1B PPP1R12C GRB2 PICALM CCN1 APOC4 GOT2 CMC4
HSPB8 MRPL23-AS1 AFG1L CDH15 FZD3 NUP50 FLYWCH2 ISCA1 EFR3A ERICH3 FRS2 BBS9 HIGD2B HEYL PLSCR2 ELAVL2 ATP5MC3 GAK ASB3 PLA2G2E GALNT16 CWC25 HINFP MMADHC NUS1
AKAP9 CAPZB N4BP3 PRKCB DUSP5 HSP90AA1 ACKR2 KIAA2013 DNAJC7 H2BC21 PRMT2 ABCE1 CCN2 GFOD1 BZW2 LMO7 CALM2 ANGPT1 MIR2277 LIPC PPP1R18 DMAC2L DNAJC16 LINC00494 PRODH
IER3 ALDH1A2 LALBA EIF4G2 CIMAP1C IDH1 DPM3 ANO8 BCL7B MAP3K5 MIR554 PITPNC1 NFYB PPP1R27 DDR2 EDC3 MAPK8IP3 FIGLA CUL9 ASPNAT ALKBH6 FGF9 PCDHA12 CDC27 KSR1
BRD2 ESR2 ARHGAP19-SLIT1 FGL2 C1orf74 MAN1B1 FLVCR2 CCNB2 LRRTM1 GRIPAP1 LTA4H BTG3 PHLDA1 DUSP26 C1orf220 AHI1-DT PPFIBP2 PDCD4 ASRGL1 PRDM14 CDC42EP2 EXOC3-AS1 NMU NQO1 MIGA1
ODAD3 C1QL3 ANKRD29 FAT2 ERO1B ERI2 KIF5C HOMER2 ATP5MC1 MIR4767 PDLIM1 ITPK1-AS1 BFAR PDE5A MIR3925 CREB1 CEP95 LOC440173 MDH1B LY6E-DT CHLSN ALOX5 KDM5C HSD17B7P2 BORCS6
DNMT3A MIR766 GPC1 APH1A EWSAT1 FAM184B HAP1 IRX1 PBX3 MRPS25 OSTF1 PKP3 ATG9A LOC646903 CLCN6 PPME1 BABAM2 TEDC2 LGALS3BP CYB5B GLCCI1 HERC6 PLPPR1 BFSP1 FARSA
CAPN5 TMEM131L MUC17 FUCA1 CKLF DBP LINC00242 MACIR ARHGEF11 CRADD BORCS8-MEF2B ITGA6 MIR600 PCOTH CA8 LUC7L KRT7 DKC1 CCS CPXM1 ATP6V0E1 GGNBP2 CALM3 IFIT1 PRCC
KIF5B CENPS-CORT AP1S1 MIR4497 NEK1 HDGFL3 BRD3 LOC442028 NTRK1 ADGRD1 EFCAB8 PIR ACP5 MLPH ACP1 FCHSD2 MIR4520-2 REX1BD ITM2C LRRC24 BEX2 AAMDC FBXW10 BOD1 LARP4B
ERAL1 PRPF6 FREM3 AGT MALT1 FRRS1 HTR1E PNRC1 HPR MCC MIR4783 HAGHL KLHL36 KCNAB2 MUC13 PCBP1-AS1 CC2D1B BIRC6 FOLR2 DOCK1 HNRNPK CCDC34 MOCS2 KANSL1 P3H4
LKAAEAR1 LOC100130950 EIF4EBP2 CD320 CCL1 FBXO42 ADAT2 H2AC25 PPP6R3 GALNT8 MSRA EIF1AD DENND4C MIR614 LSM12 POMT1 NR4A2 NAA50 DCP1B EP400 GGCX PALB2 HAMP NCKAP5L MCEE
GCDH MYO1G PRKDC CD37 ARMC12 MYRF-AS1 HCRT MIR3649 PCSK1 PAK6-AS1 MAFB NEK7 RAMAC KANK2 DUS3L C19orf53 NAA16 KLHDC2 PRMT5 KDM5B ORMDL1 GDF1 DOK7 C3orf18 DSG2
ADAM10 ITPRIP ARL6IP1 PDSS1 MIR3650 PAPOLG CALCB NMT2 MAN2C1 MOSPD3 AP4E1 MKRN1 LHX4 CD84 OGA KMT2A FBXL3 MIR4453HG AACS EPB41L4A CHTF18 GALM ENPP1 AK8 FAM193B
MIR1247 CCAR2 AK9 MRTFA ERC1 BCCIP MIR4674 DPF2 MICB NOA1 MRPL32 PRAF2 COMMD3-BMI1 C10orf95 CCDC69 COG4 OGFR BICDL3P ARHGAP33 HSD17B7 MIR3936 PHLDA2 CIB2 DAB1 FDPS
BECN1 GRHPR LEMD3 PHOX2A PAQR3 DGKH EXOSC10 GYS1 KCNS3 AP1S2 ERLIN1 ADO E2F4 CCDC71 ODAD1 FGF23 DCLK2 AP5S1 ILF3 IP6K3 HLA-H FAM3C MLXIPL BSPRY NOTCH1
PRICKLE1 PIH1D2 CHD7 AQP3 DYRK2 PATZ1 LOC388692 PAM16 PMEL GNL3L MEX3A CENPO KLHL14 G2E3 ATG10 PRMT3 DTNB FAM20A ODAM C2CD4B OXA1L LOC100132352 RTL8C DNAJB9 LCORL
GCNT2 FAM131C MYO1F CMKLR1 ADGRG7 MIR4665 ZNG1B ABTB1 COQ3 C5orf46 PARP4 CATIP LOC146513 MN1 KLHL2 ETV6 KCMF1 EIF4G1 EIF4ENIF1 CDK5RAP3 AFF3 ALG14 GSTP1 MIR7-3HG GRAMD1A
ID2 COL4A4 EIF4EBP1 FOXG1 ATP8B1 OXGR1 MCRS1 MIR3917 CKAP2 CDC6 HMGN5 LACTB CENPI PRMT6 CD5 DDA1 FGFBP2 ANKRD34B HTRA1 MTX2 NSUN7 SHLD2 ANXA7 NYAP1 CENPA
P3H3 ABCA2 BMP7 GPR157 H3C13 FAM241A PABPN1 MIR141 COPS7A FAR1 GPC6 CTC1 AMIGO2 PITRM1 DNAJC30 DDX47 BTBD19 EFCAB14 MIR497HG CSNK1D MTMR12 IRF2BP1 HSF5 CFAP61 GNAT1
C9orf43 BDH2 ANKRD49 NSUN6 NAT8 CC2D1A C6orf62 GJC1 EXOC5 PAH CLDN6 CACNA2D4 DIS3L C19orf44 FSD1 HOXA10-HOXA9 LYSMD4 GPAT3 EI24 MIR4761 CD44 COA7 MT2A PIK3CD-AS1 ANKRD18DP
ANKRD50 DARS1 LRRC10B CSPG5 LOC654342 LOC283335 DRAXIN APBB3 C22orf31 PLS3 CEP131 ARL6IP5 CADM3 LTBP3 EMX2 PGF BCL9L MMP8 EFTUD2 FOXN2 H3-3B CUX2 PHC1 FADS2 PARD3B
MRPL39 C5orf15 KLHL29 CDKN3 FAM120A2P HEXIM1 LY75 GEMIN5 GPR150 CEBPG MATCAP2 HOXD13 GUCY2EP CHRNA6 AMER2 ACOT13 CD27 PIDD1 MIR4480 HMX2 MUC5AC CFAP97D1 LOC284023 FHIP1B CCT7
KDM7A PRDM9 NUP205 NUP214 PNMT MARVELD3 DDX55 C1GALT1 COTL1 CHCHD2 MARCHF7 CPLX1 CCT4 LOC642361 C1QTNF3 MIR152 B4GALNT2 MIR4530 ANKLE1 PPIA PRKACA ANKRA2 FAM199X IFFO2 CIMAP3
EVA1B PEX5 EFHC2 KLF5 CD244 OLIG1 FNIP1 BRD4 ISM2 NDUFAF2 HSP90B1 PAPSS1 LOC729970 PRIMA1 CYB561A3 GADD45B ADAMTS1 CDK2 LSM11 LOC100505767 DUSP3 AIM2 ANKRD52 CCDC174 CCNT2
ABHD5 CDT1 PATL2 DCAF6 FAM24B COPRS MPRIP B4GALT4 LRRC25 NSMCE4A BEX1 LIN9 KIF21A ALDH1A3 EXD2 CACNA1G CSTF2 ADM5 ADAM15 APIP LIF ITGB3 HLA-E C2CD5 CYTIP
FAM174C MFAP4 ARMCX6 DLG2 GMEB2 HSF4 PLSCR1 FHOD3 PDIA5 GAPT CDKN2A ANKRD54 FAM219B NPTN ATP1A2 PROB1 MTM1 KLHL13 CLGN PRPS1 POLR3F CRYGN ADGRF3 ADORA1 DPP3
COPS4 EDA NRAS IBA57 DNAAF19 INCA1 ERICH1 NPHS2 PSMA3-AS1 EEF1G ACTL10 ANXA1 NR2E1 COMMD6 OPRL1 PRKD1 HNF4A FBXW9 MEPCE PIK3C3 GTF2H2C_2 FOXH1 MCU ITGAE DPM1
LFNG LPAR5 CREM HIF1A ASL COL6A5 LAP3 C10orf71 KBTBD6 MRI1 KLRC3 PACRGL MIR1914 H2BC12 H4C6 ATP11C GPHRB HS3ST3A1 NDUFB2 LGR5 NDUFV1 ASB13 ASAH2B P2RY10 LYSMD3
EML2 LSMEM1 PRKAA1 HES4 HGFAC GALNT14 COL8A1 ELMO1 FBXO48 LOC643387 ACOX1 ABLIM1 FFAR4 LOC100505666 ATG4D MIR3618 ATG16L2 CMAS GNAQ LCP1 DNMT3B CD226 DMGDH LIN28A MVK
FBXO17 CLCN2 PIK3R5 H2AC7 ACVR1 DZANK1 PIPOX UTP4 HAND2-AS1 CLDN3 MTA2 GMNN CD55 ALB JADE1 PDIA2 LOC100128164 BAG5 KLC4 H1-4 KDM8 FSCN1 LARP4 KIAA0586 MIR3621
NOL6 DRC2 LOC100506207 GRB7 PAIP2 MCRIP1 PRKAR2A IKZF1 ARID1B GPR148 AIG1 ENTPD5 PIEZO2 CCRL2 KCNN3 CDHR5 MFGE8 CRTC2 GPR143 ARB2A MLLT6 C9orf85 CABLES2 BCL10 GMPR
POLR2J3 LEMD2 LARGE2 NVL KCNMB4 GALNT6 CH25H ANKRD18B LZTR1 LCK HSPA7 OIP5-AS1 PLOD3 GTPBP8 ANXA2 FZD7 NICN1 ADTRP NPY4R CYB5R4 AURKC GRIK1 PLXNA2 PRR15 MIR7-3
PMPCA CDK1 FILIP1 DCPH1 NBEA ECHDC2 FLCN CPM LDHA IKBKG METTL2A MAP3K6 CCDC169-SOHLH2 GPR155 MCF2L-AS1 CPT1C CYB561D2 DDX41 GTF2I ICMT IL4R BEX4 GPR158 PPP4R2 FHIT
GSTT1 MMRN1 DCTN2 IRAG1-AS1 ATP6V0B MIR210HG C1orf174 IER2 FANK1 MTX3 APPL1 KRTAP5-5 KY EMC10 DPP4 EHHADH ERGIC1 AHSA2P PLPPR3 KRT222 C8B MTO1 PLEKHF1 NOP14 MEF2D
MPV17 DHX57 MSN SNHG28 PEX11G GNGT2 ADIRF ADCY3 SHISAL2B EVX1 CCDC32 INSL6 FAU ILF2 PIGT EFCAB13 GTF2H5 EP300 LRRC1 MIR21 FGF22 CRYBG1 SHFL ERP29 KCNK10
ADRA1A INHA FAM149B1 MIR762 MAN2B2 METTL13 BMP2 LOC100132891 GGNBP1 MYNN KIF7 BRWD1-AS1 ACTR8 DUSP15 FAM20C MLXIP ERF AMMECR1L FIS1 CLCA2 CHIC1 NAA35 ARHGAP31 NDST3 DPY19L2
GPS2 DMTF1 DAND5 FLJ42351 CLMP PPRC1 MYPN MSX2 MBD1 MRPS14 BCAT2 MIR4757 IQGAP1 GADL1 NGF NAA60 PDIA3 NDUFB10 MIR3142 KCNJ2 ANAPC13 LHFPL6 CDC14A NFIX EFHC1
KIAA0825 KLC2 BZW1 FKBP9 CRIP3 FBH1 CTNNA2 HPN NEURL1 MTSS1 CINP HSD11B1L CANX DPH7 GEMIN2 CENPN APBB1 FCER2 GJB3 CCDC172 HYI GPATCH11 B9D2 CIBAR1 EDAR
CCDC51 FUT8 CD2BP2 DOK4 MIR1252 CCR8 LINC00612 LMAN2 CNOT10 KDM4B NUDT21 BMAL2 MIS12 GASK1B HSF2 CLK3 EIF4E3 MAB21L3 CSTB PRDM12 ASCC1 GPR84 LMOD1 CAMLG HPCA
CTH DIO3 GINS4 CER1 FAM86C1P CDC37 PARVG CDC123 MFN2 ATPAF1 GDPD4 DHRS11 MTMR9LP NKIRAS2 PFKFB3 ASAP1 PAM DLL3 AMIGO1 BBOF1 EML3 BAGE4 AIRN ANKRD13B GRIK1-AS1
CACUL1 POMC FAS-AS1 AGPAT1 ATF6B CAPN13 NDFIP1 CARF GUSBP11 LOC339874 MICU1 PPP1CC LINC00520 IRF2BP2 CXCL8 NLRP3 PPP2R3A MORF4L2 KCP BUB1B PLXNB3 NOCT LUZP6 NT5E CYP7B1
LRRC47 ATP5F1B CNNM4 PALS1 GALNT18 AURKA FAM86B1 CLEC2D OXTR PIGA COA5 ERLIN2 GABPB1 IRAK1 KTI12 CSPG4 ANO2 NDUFA11 CLDN12 NFYC GPR160 MNS1 CTNNBL1 BRK1 AGPAT3
GGA1 LONP2 DEPP1 AEBP2 CCDC90B LST1 OXR1 POC5 MIR4309 HOOK1 AP4B1 ARL6 GNG5 MIR4792 CAPRIN1 LRRC2 CPSF4L HEG1 IDH3G PRDX5 MIEF2 GBA1 ANKRD27 SANBR APOBEC3B
OR52A1 LSM4 JAK3 EIF3K ASNS POU2F1 HLA-DOA LAMTOR1 MIR4678 KPNA4 PGAP2 C19orf73 MST1L DNM1 KCNQ3 CALCRL HOATZ MED31 FOXJ2 LZTFL1 C3orf52 DENND6B HDC MIR4658 CCT6A2P
HIKESHI MTARC1 GRIA2 EPHA1 PHACTR4 BLOC1S1-RDH5 MICU2 CD151 DZIP3 GFI1 MFF COL20A1 FIP1L1 GGPS1 PDZK1IP1 FAM216A LOC100289230 GPR88 BLOC1S1 NBEAL2 EEA1 GSTK1 LGI1 PHYHD1 HDAC11
CBS FAM24B-CUZD1 KCNIP4 LNPEP BOLA3 LOC645166 MIR3175 LOC100506368 ANKHD1 LAX1 PCDH12 FBXL16 GNAS-AS1 GJA3 C10orf53 KMT2E AP1G2 CHMP4B SLC66A1 NPDC1 COX18 NIPA1 FXN ANAPC11 AKR1B15
ARHGAP24 MAPKAPK2 PITX1 FBXL18 RUMY2 GOPC EGFEM1P DENND5B CLIP1 CWF19L1 COQ7 LTF BDNF-AS HERC4 PHETA1 CITED1 APOBEC3G FAM117A APOO MAGEB2 DNHD1 CABCOCO1 IL23A DHX15 NPM3
FOS CYTL1 PLA2G4A GSTM5 ATP6V1D NMUR1 KHSRP KBTBD4 PNPLA4 GABRB1 KIF26A LINC00200 DNAJC25-GNG10 CYB561 LRRC41 CMTM7 BTD MYSM1 AHSG ALG11 F5 E2F1 BORCS8 LOC100507564 FLT4
KBTBD2 IFI44L FARSB HBP1 PLEKHA8P1 FAM169A PCGF3 GDF6 MIR4657 JPH3 HPS5 CR1L CBX1 LRP2 APLF C8orf33 DLX4 BLZF1 C10orf62 INTS3 MIR3614 ABCB10 CACNG3 CAMSAP1 PKIG
NSMF PLAC9 MTFR1L NPBWR1 LHFPL3 LINC00574 HTRA3 BCO1 CCND1 CNIH4 GNAZ TMT1A MAP3K8 BATF3 LOC100294362 FNDC1 MIR1250 CCDC106 CES3 GIMAP1 FAM111A CBX4 NDUFA6 LDLRAP1 IL15RA
HSD17B4 FBP1 KANK3 MRPS31 PDCD2L L3MBTL3 H2AC17 ADIPOR2 MIR129-2 ATF1 DCTN4 KLHDC9 ANGEL1 PROM1 NUP88 ABL2 KEAP1 CCNB1 GLRA3 NRTN MRPL50 CDHR2 OAS1 NADSYN1 IL18BP
PMS2 FBN1 PDZD7 LINC00235 MAPK14 MAIP1 MIR451A GPATCH1 CCZ1B BMP4 C17orf107 C2CD2L HDGFL2 NOLC1 ERBB4 CBLB C8orf76 NUCLEOLIN CHD2 EP400P1 CD8A CETN3 CXorf58 PROX1 ENTPD4
CFAP97 GFOD2 AGBL3 HAND2 GATA4 LOC100288846 MANBAL LOC729911 FOSL2
